# n-terminal protein acetyltransferase complex

Organism: Homo sapiens
Source: Harmonizome dataset COMPARTMENTS Curated Protein Localization Evidence Scores
Set type: cellular component
Association: protein-cellular component associations by integrating evidence from manual literature curation
Measurement: association by literature curation

A complex that catalyzes the transfer of an acetyl group to the N-terminal residue of a protein acceptor molecule. (Gene Ontology, GO_0031414)

Genes (7):
- NAA11 (N-alpha-acetyltransferase 11, NatA catalytic subunit)
- NAA15 (N-alpha-acetyltransferase 15, NatA auxiliary subunit)
- NAA38 (N-alpha-acetyltransferase 38, NatC auxiliary subunit)
- NAA35 (N-alpha-acetyltransferase 35, NatC auxiliary subunit)
- NAA30 (N-alpha-acetyltransferase 30, NatC catalytic subunit)
- NAA16 (N-alpha-acetyltransferase 16, NatA auxiliary subunit)
- NAA10 (N-alpha-acetyltransferase 10, NatA catalytic subunit)
